# protein catabolic process (GO:0030163)

Organism: Drosophila melanogaster
Source: FlyEnrichr library GO Biological Process 2018
Set type: genes annotated to a Gene Ontology biological process

Genes (39):
- Fbxl7 (F-box and leucine-rich repeat protein 7)
- fzr (fizzy-related)
- Prosalpha7 (Proteasome alpha7 subunit)
- Prosalpha3 (Proteasome alpha3 subunit)
- Prosalpha3T (Proteasome alpha3 subunit, Testis-specific)
- Prosbeta2R1 (Proteasome beta2 subunit-related 1)
- Prosalpha2 (Proteasome alpha2 subunit)
- Pngl (PNGase-like)
- Prosalpha6T (Proteasome alpha6 subunit, Testis-specific)
- Prosbeta2 (Proteasome beta2 subunit)
- Prosbeta1 (Proteasome beta1 subunit)
- key (kenny)
- Ide (Insulin degrading metalloproteinase)
- Cul6 (Cullin 6)
- sina (seven in absentia)
- Prosalpha4 (Proteasome alpha4 subunit)
- sinah (sina homologue)
- Prosbeta2R2 (Proteasome beta2 subunit-related 2)
- phyl (phyllopod)
- Prosbeta3 (Proteasome beta3 subunit)
- O-fut1 (O-fucosyltransferase 1)
- Prosbeta6 (Proteasome beta6 subunit)
- Prosalpha1 (Proteasome alpha1 subunit)
- Prosalpha4T1 (Proteasome alpha4 subunit, Testis-specific 1)
- beta-Man (beta-Mannosidase)
- Prosalpha5 (Proteasome alpha5 subunit)
- Prosbeta7 (Proteasome beta7 subunit)
- Prosbeta5 (Proteasome beta5 subunit)
- Cul1 (Cullin 1)
- Prosbeta4R2 (Proteasome beta4 subunit-related 2)
- Prosbeta5R2 (Proteasome beta5 subunit-related 2)
- Prosalpha6 (Proteasome alpha6 subunit)
- Prosbeta4R1 (Proteasome beta4 subunit-related 1)
- IKKbeta (I-kappaB kinase beta)
- Prosalpha4T2 (Proteasome alpha4 subunit, Testis-specific 2)
- Prosbeta5R1 (Proteasome beta5 subunit-related 1)
- ClpX (Caseinolytic protease chaperone subunit)
- Prosbeta4 (Proteasome beta4 subunit)
- fzy (fizzy)
